GO term: DNA recombination
Species: Mus musculus
Database: Gene Ontology annotations
Description: Any process in which a new genotype is formed by reassortment of genes resulting in gene combinations different from those that were present in the parents. In eukaryotes genetic recombination can occur by chromosome assortment, intrachromosomal recombination, or nonreciprocal interchromosomal recombination. Interchromosomal recombination occurs by crossing over. In bacteria it may occur by genetic transformation, conjugation, transduction, or F-duction.
Identifier: GO:0006310
Parent terms: is a DNA metabolic process
Child terms with annotated genes: recombinational repair (132); DNA strand displacement (1); mitotic recombination (20); DNA transposition (1); somatic cell DNA recombination (46); homologous recombination (73); DNA strand invasion (5); resolution of DNA recombination intermediates (8)
Aspect: biological process
Evidence codes: IBA biological aspect of ancestor; IEA electronic annotation; IMP mutant phenotype; IPI physical interaction; ISO sequence orthology; ISS sequence or structural similarity; NAS non-traceable author statement; TAS traceable author statement

Genes annotated directly (17):
- Brca2 (breast cancer 2, early onset): involved in, ISO; IEA
- Dclre1c (DNA cross-link repair 1C): acts upstream of or within, IMP (occurs in B cell) PMID:12504013
- Ercc1 (excision repair cross-complementing rodent repair deficiency, complementation group 1): acts upstream of or within, IMP (occurs in epiblast cell) PMID:11707424; ISO | involved in, IEA
- Exo1 (exonuclease 1): involved in, ISS; IBA; IEA; ISO
- Fen1 (flap structure specific endonuclease 1): involved in, IBA
- Rad50 (RAD50 double strand break repair protein): involved in, ISO
- Rad51 (RAD51 recombinase): involved in, IEA; ISO
- Rad51ap1 (RAD51 associated protein 1): acts upstream of or within, IPI with Rad51 PMID:9192668
- Rad51c (RAD51 paralog C): involved in, IEA; ISO
- Rad52 (RAD52 homolog, DNA repair protein): involved in, IEA; ISS; ISO
- Rag1 (recombination activating 1): acts upstream of or within, TAS PMID:12606021
- Rag2 (recombination activating gene 2): acts upstream of or within, TAS PMID:12606021 | involved in, IEA
- Rpain (RPA interacting protein): acts upstream of or within, ISO
- Supv3l1 (suppressor of var1, 3-like 1 (S. cerevisiae)): involved in, ISS; IEA; ISO
- Top3a (topoisomerase (DNA) III alpha): involved in, IBA
- Top3b (topoisomerase (DNA) III beta): involved in, IBA
- Xrn2 (5'-3' exoribonuclease 2): involved in, NAS PMID:7885830

Genes annotated directly: involved in, IEA (21):
- Blm (Bloom syndrome, RecQ like helicase)
- Exd2 (exonuclease 3'-5' domain containing 2)
- Iho1 (interactor of HORMAD1 1)
- Lig1 (ligase I, DNA, ATP-dependent)
- Lig3 (ligase III, DNA, ATP-dependent)
- Lig4 (ligase IV, DNA, ATP-dependent)
- Mei4 (meiotic double-stranded break formation protein 4)
- Mus81 (MUS81 structure-specific endonuclease subunit)
- Nsmce4a (NSE4 homolog A, SMC5-SMC6 complex component)
- Pif1 (PIF1 5'-to-3' DNA helicase)
- Recql (RecQ protein-like)
- Recql4 (RecQ protein-like 4)
- Recql5 (RecQ protein-like 5)
- Rpa1 (replication protein A1)
- Rpa2 (replication protein A2)
- Rpa3 (replication protein A3)
- Rtel1 (regulator of telomere elongation helicase 1)
- Slx1b (structure-specific endonuclease subunit SLX1B)
- Wrn (Werner syndrome RecQ like helicase)
- Xrcc4 (X-ray repair complementing 4)
- Xrcc5 (X-ray repair complementing 5)

Further genes annotated to more specific terms (198):
Ap5z1, H2ax, Epc1, Brca1, Rad21, Mcm5, Hus1, Top2a, Fancb, Lef1, Sycp1, Ankle1, Nhej1, Helq, Rad21l, Fignl1, 1700028K03Rik, Hdac10, Exosc6, Chtf18, Yy1, Hrob, Hmgb1, Aicda, 4930447C04Rik,
Gcna, Nsmce2, Ufl1, Rnf169, Hfm1, Cenps, Dyrk1a, Tcf7, Polb, Xrcc3, Gins2, Rec8, Fancd2, Xrcc2, Eme2, Topbp1, Brme1, Hspd1, Kat5, Sfr1, Atm, Nabp1, Fbh1, Sfpq, Rev3l,
Hus1b, Rad51b, Fancm, Gen1, Rnf168, Brip1, Rnf138, Prmt1, Morf4l1, Msh3, Kdm4d, Aste1, Top2b, Cd40lg, Ezh2, Terb2, Rnf212b, Zfyve26, Eme1, Sycp3, Majin, Dmc1, Fan1, Msh5, Tonsl,
Psmd14, Kmt5a, Ppp4c, Pogz, Rfwd3, Prkdc, Ccr6, Swap70, Ccnb1ip1, Mcmdc2, Tcf3, Endod1, Exosc3, Mcm9, Smc6, Cyren, Nbn, Mcm8, Poln, Rbbp8, Ap5s1, Wdr48, Mcm3, Htatsf1, Aunip,
Foxp1, Rad51d, Tert, Terb1, Msh4, Cdc45, Poll, Swsap1, Rnf126, Smc5, Samhd1, Ube2b, Rmi2, Nabp2, Tep1, Ubr2, Plk1, Mlh1, Ercc5, Psmc3ip, Ercc4, Firrm, Rnf212, Morc2b, Peli1,
Icosl, Meiob, Asf1a, Bcl11b, Mms22l, Mnd1, Parp1, Swi5, Rmi1, Batf, Nipbl, Palb2, Mcm6, Gins4, Cenpx, Ankrd31, Ino80, Rhno1, Spo11, Tex19.1, Kash5, Brd9, Mcm4, Dcaf1, Prdm9,
Bard1, Ints3, Msh2, Mcm7, Smc4, Ube2n, Syce3, Nucks1, Pms2, Trip13, Spidr, Inip, Zgrf1, Tex11, Mcm2, Pias1, Rad54l, Top6bl, Pgbd5, Mre11a, Cntd1, Hsf2bp, Cep63, Ung, Msh6,
Hells, Nsmce1, Mbtd1, Xrcc6, Cdc7, Sanbr, Zcwpw1, Slx4, Pcyt1a, Nfkbiz, Chd4, Zswim7, Sem1, Zmynd8, Uchl3, Crebbp, Rnf8, Gfi1, Ncaph, Shoc1, Rad54b, Smc2, C1qbp
